Relations of Homo sapiens BAD in curated interaction databases, through Pathway Commons

BAD interacts with ABCD3 (IntAct/BioGRID) [PMID 31980649]; ACTN2 (IntAct/BioGRID) [PMID 32296183]; AGK (IntAct/BioGRID) [PMID 31980649]; AKAP8L (IntAct/BioGRID) [PMID 31980649]; AKT1 (IntAct/BioGRID/HPRD) [PMID 9381178, 9651683, 10358075, 11500364, 11994280, 15722337 and 5 more]; APP (IntAct) [PMID 32814053]; APTX (IntAct/BioGRID) [PMID 28514442, 33961781]; ARAF (BioGRID) [PMID 19667065]; ATAD3A (IntAct/BioGRID) [PMID 31980649]; ATAD3B (IntAct/BioGRID) [PMID 31980649]; ATP5MF (IntAct/BioGRID) [PMID 31980649]; BAX (IntAct/BioGRID) [PMID 17274640, 19427863]; BCL2 (BIND/IntAct/BioGRID/HPRD) [PMID 7834748, 8929531, 9130713, 9305851, 9388232, 9463381 and 9 more]; BCL2A1 (BIND/BioGRID) [PMID 11483855, 15694340]; BCL2L1 (BIND/IntAct/BioGRID) [PMID 7834748, 8929531, 9305851, 9388232, 9389483, 9824152 and 38 more]; BCL2L10 (HPRD) [PMID 11278245]; BCL2L11 (IntAct) [PMID 19427863]; BCL2L2 (BIND/IntAct/DIP/BioGRID/HPRD) [PMID 10381646, 11483855, 12115603, 15694340, 16697956, 20603619 and 2 more]; BCL2L2-PABPN1 (BIND/IntAct/DIP/BioGRID/HPRD) [PMID 10381646, 11483855, 12115603, 15694340, 16697956, 20603619 and 2 more]; BECN1 (BioGRID) [PMID 28518135]; BNIP3L (IntAct) [PMID 9973195]; BRAF (BioGRID) [PMID 19667065]; CAD (IntAct/BioGRID) [PMID 31980649]; CAPN1 (IntAct) [PMID 32814053]; CAVIN1 (IntAct/BioGRID) [PMID 31980649].
BAD interacts with CBY1 (IntAct/BioGRID) [PMID 27173435]; CDC6 (BIND) [PMID 15574335, 15990872]; CDKN1A (IntAct/BioGRID) [PMID 21988832]; CHEK1 (BioGRID) [PMID 15736430]; CISD2 (IntAct) [PMID 20010695]; CREB3L3 (IntAct/BioGRID) [PMID 21988832]; CYC1 (IntAct/BioGRID) [PMID 31980649]; DDX20 (IntAct/BioGRID) [PMID 31980649]; EMD (IntAct/BioGRID) [PMID 31980649]; ERLIN1 (IntAct/BioGRID) [PMID 31980649]; EWSR1 (IntAct/BioGRID/HPRD) [PMID 16189514]; GAN (BioGRID) [PMID 33961781]; GEMIN4 (IntAct/BioGRID) [PMID 31980649]; GIMAP5 (BioGRID) [PMID 16509771]; GLG1 (IntAct/BioGRID) [PMID 31980649]; GRB2 (IntAct) [PMID 17474147]; HDAC2 (IntAct/BioGRID) [PMID 31980649]; HNF4A (BIND) [PMID 14988562]; HNRNPL (BioGRID) [PMID 28611215]; HOOK2 (IntAct/BioGRID) [PMID 31980649]; HRK (HPRD) [PMID 11483855]; HSPA1A (BioGRID) [PMID 31980649]; HSPA1B (BioGRID) [PMID 31980649]; HSPA6 (IntAct/BioGRID) [PMID 31980649]; HSPA7 (BioGRID) [PMID 31980649].
BAD interacts with HSPA8 (IntAct/BioGRID) [PMID 31980649]; HSPB1 (IntAct/BioGRID) [PMID 31980649]; HSPD1 (IntAct/BioGRID) [PMID 31980649]; IPO7 (IntAct/BioGRID) [PMID 31980649]; IPO9 (IntAct/BioGRID) [PMID 31980649]; KEAP1 (IntAct/BioGRID) [PMID 21988832]; KIAA1549 (BioGRID) [PMID 19667065]; KNL1 (IntAct/BioGRID) [PMID 31980649]; KPNB1 (IntAct/BioGRID) [PMID 31980649]; KRT31 (IntAct/BioGRID) [PMID 32296183]; LIMK1 (IntAct/BioGRID) [PMID 26496610]; MAPK8 (IntAct/BioGRID/HPRD) [PMID 14967141, 23397142]; MCL1 (BioGRID) [PMID 11483855, 15694340]; MCU (IntAct/BioGRID) [PMID 31980649]; MTA2 (IntAct/BioGRID) [PMID 31980649]; NARS1 (BioGRID) [PMID 33961781]; NDUFA12 (IntAct/BioGRID) [PMID 24344204]; OBI1 (IntAct/BioGRID) [PMID 31980649]; OSBPL8 (IntAct/BioGRID) [PMID 31980649]; PAK1 (BioGRID/HPRD) [PMID 10611223, 15784622, 15849194, 19667065]; PAK5 (HPRD) [PMID 9381178]; PIM1 (BioGRID/HPRD) [PMID 16403219, 28620180]; PIM2 (BioGRID/HPRD) [PMID 12954615]; PIM3 (HPRD) [PMID 16403219]; PPP1CA (IntAct/BioGRID/HPRD) [PMID 10811615, 17274640].
BAD interacts with PPP2CA (IntAct/BioGRID) [PMID 31980649]; PPP2R1A (IntAct/BioGRID) [PMID 31980649]; PPP2R1B (IntAct/BioGRID) [PMID 31980649]; PPP2R5C (IntAct/BioGRID) [PMID 31980649]; PPP2R5E (IntAct/BioGRID) [PMID 31980649]; PPP6C (IntAct/BioGRID) [PMID 31980649]; PRDX2 (IntAct/BioGRID) [PMID 21988832]; PRKAA1 (IntAct/BioGRID) [PMID 31980649]; PRKACA (IntAct/BioGRID/HPRD) [PMID 11500364, 12931191, 19667065, 31980649]; PRKACB (IntAct/BioGRID) [PMID 31980649]; PRKAR1A (IntAct/BioGRID) [PMID 31980649]; PRKCA (BioGRID) [PMID 31980649]; PRKCE (BioGRID) [PMID 20179209]; PRKCI (BioGRID) [PMID 15705582]; PRKD1 (BioGRID) [PMID 20179209]; PRKDC (IntAct/BioGRID) [PMID 31980649]; RAF1 (IntAct/BioGRID) [PMID 15849194, 19667065, 23397142, 25241761]; RBBP4 (IntAct/BioGRID) [PMID 31980649]; RPS6KA1 (BioGRID/HPRD) [PMID 10949026, 11500364]; RPS6KA2 (HPRD) [PMID 10949026]; RPS6KA3 (HPRD) [PMID 11544290]; RPS6KA5 (BioGRID/HPRD) [PMID 10880354, 11500364]; S100A10 (BioGRID/HPRD) [PMID 9369453]; SFN (IntAct/BioGRID/HPRD) [PMID 11697890, 16189514, 20005908, 20179209, 21988832, 31980649 and 2 more]; SGPL1 (IntAct/BioGRID) [PMID 31980649].
BAD interacts with SLC25A10 (IntAct/BioGRID) [PMID 31980649]; SLC25A11 (IntAct/BioGRID) [PMID 31980649]; SLC25A3 (IntAct/BioGRID) [PMID 31980649]; SMN1 (IntAct/BioGRID) [PMID 31980649]; SMN2 (IntAct/BioGRID) [PMID 31980649]; SNCA (IntAct/BioGRID/HPRD) [PMID 10407019, 15978696, 31980649]; SORBS2 (HPRD) [PMID 15784622]; SORT1 (IntAct/BioGRID) [PMID 26496610]; STEAP3 (BioGRID) [PMID 21988832]; SUMO2 (IntAct/BioGRID) [PMID 21900206]; SYNCRIP (IntAct/BioGRID) [PMID 26496610]; TIMM9 (IntAct/BioGRID) [PMID 31980649]; TMBIM6 (BIND) [PMID 9660918]; ULK1 (BioGRID) [PMID 28518135]; VCP (BioGRID) [PMID 23383273]; WASF1 (HPRD) [PMID 12931191]; WNK1 (IntAct) [PMID 20936779]; YWHAB (IntAct/BioGRID/HPRD) [PMID 9369453, 11697890, 21900206, 24255178, 28514442, 31980649 and 2 more]; YWHAE (IntAct/BioGRID/HPRD) [PMID 9369453, 11697890, 17979178, 20936779, 21988832, 31980649 and 2 more]; YWHAG (IntAct/BioGRID/HPRD) [PMID 10880354, 20936779, 28514442, 31980649, 33961781, 36931259]; YWHAH (IntAct/BioGRID/HPRD) [PMID 9369453, 11697890, 17979178, 21988832, 28514442, 31980649 and 2 more]; YWHAQ (IntAct/BioGRID/HPRD) [PMID 8929531, 9369453, 10611223, 11697890, 15280438, 15694340 and 5 more]; YWHAZ (IntAct/BioGRID/HPRD) [PMID 11410287, 11526496, 11697890, 17389761, 19427857, 19667065 and 10 more].
BAD is in a complex with BCL2 (IntAct) [PMID 14634621, 14681455]; BCL2L1 (IntAct) [PMID 14634621, 14681455].